Gene list: Lafora Disease
Species: Homo sapiens
Database: Enrichr library DisGeNET
Set type: genes associated with a disease
Resource: https://www.disgenet.org

Genes (50):
ACP1, APOE, ATP13A2, CBLL2, CHCHD2, CTSD, CYP2D6, DCP1A, DCTN4, DNAJC13, DSP, EPM2A, EPM2AIP1, GBA1, GRK2, GRK5, GTF2H1, GYG1, HSF1, HSP90B1, HSPA4, HSPA5, KHDRBS1, KRAS, LAMP1,
LAMP2, LOC107984055, LRRK2, MAPT, MUL1, NFU1, NHLRC1, NNAT, NUP62, OPN1MW, OPN1MW2, OPN1MW3, PPP1R3B, PPP1R3C, PRDM8, PRKN, PVALB, SMUG1, SNCA, SNCB, SNCG, SQSTM1, TARDBP, TRIM32, TTR
